Thylacinus cynocephalus: curated Gene Ontology annotations
Source: UniProt-GOA
Evidence codes: ISS sequence or structural similarity

mitochondrial inner membrane (cellular component, GO:0005743)
- MT-CYB (Cytochrome b): located in, ISS
